Organism: Candida dubliniensis CD36
Source: Gene Ontology annotations
Aspect: biological process
Evidence codes: IEA electronic annotation

Genes annotated directly: acts upstream of or within, IEA (6):
CD36_12670, CD36_46130, SEC8, SSO2, VPS17, VPS34

Further genes annotated to more specific terms (1):
CDC10

GO term: ascospore-type prospore membrane formation
The process in which the nascent membrane forms at the meiotic outer plaque and grows until closure occurs and forespores, or prospores, are formed.
Identifier: GO:0032120
Synonyms: forespore membrane biosynthesis; forespore membrane formation; FSM assembly; FSM biosynthesis; FSM formation
Parent terms: is a developmental process involved in reproduction; is a cellular component assembly involved in morphogenesis; is a membrane assembly; is a meiotic cell cycle process; part of ascospore-type prospore assembly
Child terms with annotated genes: spore membrane bending pathway (1)
